Organism: Mus musculus
Source: MSigDB 2026.2.Mm, Mammalian Phenotype Ontology

Members (6):
- Foxp3 (forkhead box P3)
- Gnai2 (G protein subunit alpha i2)
- Il13ra1 (interleukin 13 receptor, alpha 1)
- Irf1 (interferon regulatory factor 1)
- Trp53 (transformation related protein 53)
- Zfp35 (zinc finger protein 35)

Gene set: MP_INCREASED_INTERLEUKIN_5_LEVEL
increase in the amount of a cytokine that promotes differentiation and activation of eosinophils; it also triggers activated B-cells to differentiate into immunoglobulin-secreting cells
Exact source: MP:0014853
